# lamina furrow

Organism: Drosophila melanogaster
Source: Alliance of Genome Resources curated wild-type expression

A region of the lamina anlage marked by a fold. Like the morphogenetic furrow in the developing eye, this fold progresses from posterior to anterior, reflecting posterior to anterior progression of differentiation.

Genes expressed here (11):
- gcm2 (gcm2): (third instar larval stage, RNA in situ) PMID:16242405
- dac (dachshund): (larval stage, immunohistochemistry) PMID:11182084
- Stat92E (Signal-transducer and activator of transcription protein at 92E): (late third instar larval stage, RNA in situ) PMID:21651897
- ase (asense): (third instar larval stage, immunohistochemistry) PMID:10660675
- Hs2st (Heparan sulfate 2-O-sulfotransferase): (third instar larval stage, RNA in situ) PMID:24133213
- upd1 (unpaired 1): (late third instar larval stage, RNA in situ) PMID:21651897; (late third instar larval stage, in situ reporter) PMID:21651897
- Hsepi (Heparan sulfate C5-epimerase): (third instar larval stage, RNA in situ) PMID:24133213
- gcm (glial cells missing): (third instar larval stage, RNA in situ) PMID:16242405; (third instar larval stage, in situ reporter) PMID:16242405
- Patj (patj): (third instar larval stage, immunohistochemistry) PMID:24077308
- dome (domeless): (late third instar larval stage, RNA in situ) PMID:21651897
- dap (dacapo): (third instar larval stage, RNA in situ) PMID:11850176

Identifier: FBbt:00007423
Parent terms: is a epithelial furrow; part of lamina anlage
